GO term: gamma-tubulin complex
Species: Drosophila melanogaster
Database: Gene Ontology annotations
Description: A multiprotein complex composed of gamma-tubulin and other non-tubulin proteins. Gamma-tubulin complexes are localized to microtubule organizing centers, and play an important role in the nucleation of microtubules. The number and complexity of non-tubulin proteins associated with these complexes varies between species.
Identifier: GO:0000930
Parent terms: is a protein-containing complex; part of microtubule organizing center
Child terms with annotated genes: gamma-tubulin ring complex (10); gamma-tubulin small complex (4)
Aspect: cellular component
Evidence codes: IBA biological aspect of ancestor; IDA direct assay; IEA electronic annotation; IPI physical interaction

Genes annotated directly (6):
- gammaTub23C (gamma-Tubulin at 23C): part of, IPI with Grip163 PMID:18003974; IPI with Grip128 PMID:18003974; IPI PMID:34660584; IEA
- gammaTub37C (gamma-Tubulin at 37C): part of, IEA
- Grip71 (Grip71): part of, IDA PMID:30087124
- t-Grip128 (testis-specific gamma-tubulin ring protein 128): part of, IPI PMID:34660584; IBA
- t-Grip84 (testis-specific gamma-tubulin ring protein 84): part of, IPI PMID:34660584; IBA
- t-Grip91 (testis-specific gamma-tubulin ring protein 91): part of, IPI PMID:34660584; IBA

Genes annotated directly: part of, IBA (6):
- Grip128 (Grip128)
- Grip84 (Gamma-tubulin ring protein 84)
- Grip163 (Grip163)
- Grip75 (Grip75)
- Grip91 (Gamma-tubulin ring protein 91)
- Blos2 (Biogenesis of lysosome-related organelles complex 1, subunit 2)

Further genes annotated to more specific terms (2):
CG46427, Mzt1
